# response to fluid shear stress

Organism: Dictyostelium discoideum
Source: Gene Ontology annotations
Aspect: biological process
Evidence codes: IMP mutant phenotype

Any process that results in a change in state or activity of a cell or an organism (in terms of movement, secretion, enzyme production, gene expression, etc.) as a result of a fluid shear stress stimulus. Fluid shear stress is the force acting on an object in a system where the fluid is moving across a solid surface.

Genes annotated directly (2):
- DDB_G0272999 (polycystin-2-like protein): acts upstream of or within, IMP PMID:24520414
- DDB_G0291275 (hypothetical protein): acts upstream of or within, IMP PMID:24520414

Identifier: GO:0034405
Parent terms: is a response to stress
